# resistance to methylglyoxal

Organism: Schizosaccharomyces pombe
Source: PomBase single-locus phenotype annotations

An increased chemical resistance phenotype observed in the vegetative growth phase of the life cycle in which cells grow in the presence of a higher concentration of methylglyoxal than normal.

Genes whose perturbation gives this phenotype (3):
- glo1 (glyoxalase I glo1): glo1+ (wild_type, Overexpression, cell growth assay) PMID:24758716
- hsp3101 (glyoxylase III Hsp3101): hsp3101+ (wild_type, Overexpression, cell growth assay) PMID:24758716
- hsp3102 (glyoxylase III Hsp3102): hsp3102+ (wild_type, Overexpression, cell growth assay) PMID:24758716

Identifier: FYPO:0003406
Synonyms: resistance to methylglyoxal during vegetative growth; resistant to methylglyoxal
Parent terms: is a increased resistance to chemical during vegetative growth
